Organism: Xenopus tropicalis
Source: Gene Ontology annotations
Aspect: cellular component
Evidence codes: IBA biological aspect of ancestor

Genes annotated directly (1):
- rbp3 (retinol binding protein 3): is active in, IBA

GO term: cone matrix sheath
A biochemically and structurally distinct domain of the retinal interphotoreceptor matrix that is specifically associated with cone photoreceptor cell inner and outer segments.
Identifier: GO:0090658
Parent terms: is a cellular anatomical structure; part of interphotoreceptor matrix
